# Thap1 (THAP domain containing, apoptosis associated protein 1) (part 1 of 2)

Organism: Mus musculus
Source: TFLink, small- and large-scale evidence

Targets (3800):
1700069L16Rik, 1700102P08Rik, 2210418O10Rik, 2310057M21Rik, 2310061I04Rik, 2410002F23Rik, 2410137M14Rik, 2610021A01Rik, 2610028H24Rik, 2700049A03Rik, 2810408A11Rik, 3110001I22Rik, 4833439L19Rik, 4930447C04Rik, 4930503B20Rik, 4930564D02Rik, 4933430I17Rik, 5730522E02Rik, 6330409D20Rik, 6430548M08Rik, 8030423J24Rik, 9130230L23Rik, A130057D12Rik, A630001G21Rik, AA474408,
Aaas, Aak1, Aars1, Aars2, Abca13, Abca14, Abca15, Abca2, Abcb6, Abcb7, Abcb8, Abcb9, Abcc10, Abcc4, Abcd3, Abcd4, Abcf2, Abcf3, Abcg1, Abhd12, Abhd13, Abhd14a, Abhd14b, Abhd17a, Abhd18,
Abhd4, Abhd5, Abi1, Abi2, Abitram, Abl2, Abr, Acaa1a, Acaca, Acacb, Acad11, Acad9, Acadm, Acadvl, Acan, Acap3, Acat2, Accs, Accsl, Acin1, Acly, Acnat1, Aco1, Aco2, Acot11,
Acot7, Acp2, Acp6, Acsl6, Actb, Actl6a, Actl7b, Actn4, Actr2, Actr3, Actr3b, Actr8, Acy1, Adam11, Adam15, Adam22, Adam33, Adamtsl1, Adamtsl3, Adarb1, Adat2, Add1, Adgb, Adgra2, Adgrb2,
Adgre5, Adgrl3, Adgrv1, Adnp, Adnp2, Adprm, Adrb3, Adsl, Aebp2, Afap1, Afap1l1, Afdn, Aff1, Afg1l, Afp, Aftph, Agap1, Ago3, Ago4, Agpat1, Agpat4, Agtpbp1, Agtrap, Ahcyl1, AI854703,
Aida, Aifm1, Aimp2, Aip, Aipl1, Airim, Ak5, Akap1, Akap7, Akap8l, Akt1, Akt1s1, Akt2, Alcam, Aldh16a1, Aldh7a1, Aldoc, Alg12, Alg14, Alg9, Alkal2, Alkbh1, Alkbh5, Alkbh6, Aloxe3,
Alyref, Alyref2, Ambn, Ambra1, Amh, Amhr2, Amn1, Amotl2, Amz1, Anapc11, Anapc4, Anapc5, Anapc7, Angel2, Ank1, Ankhd1, Ankrd13a, Ankrd24, Ankrd26, Ankrd34a, Ankrd35, Ankrd37, Ankrd45, Ankrd54, Ankrd63,
Ankrd9, Ankzf1, Ano4, Anpep, Anxa2r2, Anxa3, Ap1g1, Ap1m1, Ap1s1, Ap2a1, Ap2a2, Ap2b1, Ap2m1, Ap2s1, Ap4m1, Ap5z1, Apba2, Apbb1, Apbb2, Apela, Aph1a, Api5, Apip, Apobec3, Apobr,
Arap1, Arc, Arel1, Arf1, Arf4, Arf5, Arfgap2, Arfip2, Arfrp1, Arg2, Arhgap1, Arhgap11a, Arhgap17, Arhgap27, Arhgap39, Arhgap44, Arhgap9, Arhgef1, Arhgef18, Arhgef2, Arhgef26, Arhgef39, Arhgef4, Arid3b, Arid4b,
Arl6ip1, Arl6ip4, Armc10, Armc9, Arpc3, Arpc4, Arpc5, Arpc5l, Arrb1, Arrdc3, Arrdc4, Art3, Art5, Artn, Arv1, Asb15, Asb8, Asf1b, Ash1l, Ash2l, Asic2, Asph, Asprv1, Atat1, Ate1,
Atf6, Atg10, Atg13, Atg16l2, Atg5, Atg9a, Atg9b, Atmin, Atn1, Atp11a, Atp13a1, Atp13a3, Atp1b1, Atp2b4, Atp2c1, Atp5f1c, Atp5me, Atp5pb, Atp5pf, Atp5po, Atp6ap1, Atp6v0a2, Atp6v0b, Atp6v1d, Atp6v1g2,
Atp8b2, Atp8b5, Atpsckmt, Atraid, Atrx, Atxn2l, Atxn7l3, AU040320, AU041133, Aup1, Aurka, Aurkaip1, Auts2, Avil, Avl9, Axdnd1, Azin1, B3galt6, B3galt9, B3gnt9, B4galnt3, B4galt3, Babam2, Bace1, Bad,
Baiap2l1, Baiap3, Bambi, Banf1, Banp, Bard1, Barx1, Barx2, Baz1b, Baz2b, Bbs1, Bbs10, Bbs4, Bbs5, BC024139, BC025920, BC034090, Bcan, Bcap29, Bcar3, Bcas1, Bcas2, Bcl2l1, Bcl2l13, Bcl7c,
Bclaf1, Bcor, Bcr, Bdnf, Bdp1, Bean1, Becn1, Begain, Bfar, Bgn, Bicd1, Bicral, Birc2, Bivm, Blmh, Bloc1s3, Bloc1s4, Bloc1s5, Bloc1s6, Bmpr2, Bnip1, Bnip3, Bok, Bola2, Borcs5,
Brap, Brat1, Brd9, Brix1, Brk1, Brox, Brpf3, Bscl2, Bsdc1, Bsg, Btaf1, Btbd16, Btbd3, Btbd9, Btc, Btrc, Bud23, Bud31, C1qtnf6, Ca14, Cab39, Cabin1, Cabp1, Cabyr, Cacfd1,
Cacna1a, Cacna1e, Cacna1h, Cacna2d1, Cacna2d2, Cacnb4, Cacul1, Cadm2, Cage1, Calcoco1, Calm1, Calm2, Calm3, Caln1, Calr3, Calu, Camk1, Camk2a, Camk2n2, Camkmt, Camkv, Caml, Camsap1, Camta1, Cand1,
Cant1, Capn15, Capn3, Capn7, Caprin2, Capsl, Card10, Cars1, Casp2, Casp3, Casp9, Cass4, Cast, Castor1, Catsper2, Catsperg1, Catsperg2, Cbarp, Cbl, Cbln1, Cbln3, Cbr2, Cbx5, Cc2d1a, Ccar2,
Ccdc124, Ccdc136, Ccdc146, Ccdc163, Ccdc167, Ccdc171, Ccdc186, Ccdc25, Ccdc30, Ccdc32, Ccdc57, Ccdc61, Ccdc62, Ccdc63, Ccdc66, Ccdc69, Ccdc71, Ccdc71l, Ccdc86, Ccdc9, Ccdc90b, Ccin, Ccl25, Ccl9, Ccna1,
Ccnb2, Ccnd2, Ccndbp1, Ccng2, Ccnl1, Ccpg1, Cct3, Cct4, Cct5, Cd160, Cd164l2, Cd1d2, Cd22, Cd28, Cd2bp2, Cd37, Cd40, Cd68, Cd81, Cdan1, Cdc123, Cdc14b, Cdc37l1, Cdc42bpa, Cdc42se2,
Cdc45, Cdc50a, Cdc7, Cdc73, Cdca3, Cdca7l, Cdca8, Cdh1, Cdh23, Cdh3, Cdh7, Cdhr5, Cdin1, Cdk1, Cdk12, Cdk19, Cdk2ap1, Cdk5r2, Cdk5rap1, Cdk5rap2, Cdk5rap3, Cdk7, Cdk8, Cdkal1, Cdkl3,
Cdkn2c, Cdnf, Cdr2, Ceacam3, Cebpa, Cebpzos, Cela2a, Celf6, Celsr3, Cemip2, Cenpc1, Cenpl, Cenpo, Cenpp, Cenpu, Cep112, Cep152, Cep170, Cep20, Cep250, Cep295, Cep350, Cep41, Cep83, Cep95,
Cer1, Cers1, Cers6, Cetn2, Cfap157, Cfap251, Cfap263, Cfap298, Cfap410, Cfap45, Cfap52, Cfap57, Cfap58, Cfap97, Cgas, Cgnl1, Cgref1, Chac1, Chac2, Chaf1b, Chchd1, Chchd4, Chd3, Chd6, Chek1,
Cherp, Chfr, Chil3, Chmp2b, Chmp3, Chmp4b, Chmp6, Chordc1, Chrnb1, Chrnb2, Chrne, Chst13, Chst14, Ciao2b, Ciapin1, Cib1, Cib2, Cic, Cimap1b, Cimap2, Cimip3, Cimip5, Cit, Clcn2, Clcn7,
Clcnka, Cldn1, Cldn5, Clhc1, Clip1, Clk1, Cln3, Clptm1, Clptm1l, Clstn1, Clstn3, Cltc, Clu, Cmc2, Cmip, Cmklr1, Cndp2, Cnksr1, Cnnm2, Cnot4, Cnot6, Cnot8, Cnpy2, Cnpy4, Cnrip1,
Cnst, Cntrl, Coa5, Coa7, Coasy, Cobl, Cobll1, Cog1, Cog2, Cog3, Cog6, Col15a1, Col25a1, Col26a1, Col4a1, Col5a3, Col8a2, Col9a3, Colgalt1, Commd1, Commd10, Commd1b, Commd2, Commd6, Comp,
Comtd1, Copa, Cope, Copg1, Cops4, Cops5, Cops6, Cops7a, Cops8, Copz1, Coq4, Coq5, Coq6, Coq7, Coq8b, Coq9, Coro7, Cox10, Cox15, Cox4i1, Cox5a, Cox6c, Cox7a1, Cox7a2l, Cox8a,
Cox8c, Coxfa4, Cp, Cplane1, Cplane2, Cpne4, Cpne9, Cracr2a, Cracr2b, Cradd, Cramp1, Creld2, Crem, Cripto, Crlf3, Crocc, Crtac1, Cry1, Cry2, Cryba2, Cryga, Csad, Csde1, Cse1l, Csf2ra,
Csf3, Csmd2, Csnk1g1, Csnk1g2, Cspp1, Csrp1, Csrp2, Cst11, Cst3, Cstdc2, Cstf1, Cstf2t, Ctbp2, Ctdp1, Ctdsp2, Ctdspl, Ctdspl2, Ctif, Ctnnbl1, Ctnnd1, Ctns, Ctps1, Ctrl, Ctsa, Cttn,
Ctu1, Cuedc1, Cuedc2, Cul1, Cul4a, Cul9, Cux2, Cwc22, Cwc25, Cxcl14, Cxcl16, Cxcl5, Cxcr1, Cxxc1, Cyb561d2, Cyb5d1, Cyb5d2, Cyb5r3, Cyba, Cybc1, Cycs, Cyp11a1, Cyp1b1, Cyp2b10, Cyp2w1,
Cyp4f16, Cyth3, D1Pas1, D2hgdh, D630039A03Rik, D630044L22Rik, D930020B18Rik, Daam2, Dab2ip, Dad1, Dap3, Dapk2, Dapk3, Dapp1, Dars1, Dars2, Dazap1, Dbi, Dbndd2, Dcaf12, Dcaf4, Dcaf6, Dcaf7, Dcakd, Dcbld2,
Dcdc2b, Dck, Dcp1b, Dctn2, Dctn3, Dcun1d3, Dcun1d4, Ddr1, Ddx18, Ddx21, Ddx24, Ddx39b, Ddx46, Ddx51, Ddx54, Ddx55, Dedd, Def8, Dennd1b, Dennd1c, Dennd2a, Dennd3, Dennd4b, Deptor, Derl2,
Des, Desi1, Dgat1, Dgcr2, Dgcr6, Dgke, Dglucy, Dhcr7, Dhdh, Dhodh, Dhps, Dhx15, Dhx16, Dhx29, Dhx30, Dhx32, Dhx34, Dhx36, Dhx37, Dhx38, Diaph1, Dipk1c, Diras2, Disc1, Disp3,
Dlat, Dlec1, Dlg1, Dlg4, Dlgap1, Dlgap2, Dlgap4, Dlx1, Dmap1, Dmtn, Dna2, Dnaaf4, Dnah14, Dnah2, Dnai2, Dnai4, Dnaja3, Dnajb1, Dnajb12, Dnajb13, Dnajb2, Dnajb6, Dnajb8, Dnajc12, Dnajc17,
Dnajc21, Dnajc22, Dnajc30, Dnajc4, Dnajc5g, Dnajc6, Dnajc8, Dnase1l2, Dnase2a, Dnd1, Dnhd1, Dnlz, Dnm1, Dnmt1, Dnmt3a, Dnph1, Dnttip1, Dock4, Dock6, Dok2, Dok7, Dop1b, Dpagt1, Dpep1, Dpep2,
Dph6, Dpp9, Dpy19l4, Drap1, Draxin, Drc3, Drd4, Drgx, Drosha, Dsn1, Dtd2, Dtnb, Dus2, Dusp13, Dusp15, Dusp18, Dusp23, Dusp5, Dux, Duxf3, Dvl3, Dxo, Dynll1, Dynll2, Dynlrb2,
Dynlt1, Dyrk1a, Dzank1, Dzip1l, E130208F15Rik, E2f1, E330034G19Rik, Eaf2, Eapp, Ebna1bp2, Ech1, Ecsit, Ect2, Edc4, Ednra, Ednrb, Edrf1, Eef1a1, Eef1akmt1, Eef1akmt3, Eef1d, Eef1e1, Eef1g, Eepd1, Efcab14,
Efcab15, Efcab3, Efcc1, Efna1, Efna3, Eftud2, Egflam, Egln2, Egr2, Ehd3, Ei24, Eid2, Eif1, Eif2ak4, Eif2s1, Eif3c, Eif3g, Eif3i, Eif4a3, Eif4e1b, Eif4enif1, Eif4g1, Eif4g2, Eif4g3, Eif5a,
Eif5a2, Eif5b, Eipr1, Elavl2, Elf2, Ell, Ell2, Ell3, Elmo3, Eloa, Elovl2, Elovl5, Elp1, Emc1, Emc10, Emg1, Emilin1, Eml2, Eml6, Emsy, Enah, Endog, Enoph1, Entpd1, Entrep1,
Entrep2, Entrep3, Eny2, Eogt, Epha2, Epha8, Epn2, Eps15l1, Eps8l2, Erap1, Erc2, Ercc5, Ercc6l2, Ercc8, Erg, Ergic1, Ergic2, Erh, Eri2, Eri3, Ermap, Ero1a, Erp29, Erp44, Espn,
Esrp1, Esrra, Etf1, Etfa, Etfbkmt, Etnppl, Etv1, Eva1b, Evi5, Evi5l, Exo1, Exoc1, Exoc4, Exoc5, Exoc7, Exog, Exosc2, Exosc5, Ext1, F11r, F2rl1, F5, Fa2h, Fadd, Faf1,
Fah, Fahd2a, Fam114a2, Fam117b, Fam120b, Fam131b, Fam13b, Fam13c, Fam151b, Fam161b, Fam162a, Fam163a, Fam163b, Fam167b, Fam174c, Fam181a, Fam193b, Fam20c, Fam219b, Fam221b, Fam222b, Fam228b, Fam234a, Fam243, Fam53b,
Fam76a, Fam81a, Fam8a1, Fam98a, Fan1, Fancc, Fancf, Fank1, Farsa, Fbf1, Fbh1, Fblim1, Fbln5, Fbn1, Fbn2, Fbxl17, Fbxl2, Fbxl3, Fbxl7, Fbxo17, Fbxo41, Fbxo45, Fbxo46, Fbxw2, Fbxw4,
Fbxw8, Fcf1, Fcmr, Fcrl6, Fdxr, Fermt2, Ferry3, Fez1, Fgd2, Fgd5, Fgd6, Fgf1, Fgf11, Fgf14, Fgf2, Fgf20, Fgf4, Fgf8, Fgf9, Fgfr1, Fgfr4, Fggy, Fhad1, Fign, Fignl2,
Filip1, Filip1l, Fis1, Fiz1, Fkbp10, Fkbp1a, Fkbp4, Fkbp5, Fkbp8, Fkbpl, Fktn, Flii, Flot1, Flt3l, Fmn1, Fmnl1, Fmnl2, Fnbp4, Fnd3c2, Fndc3a, Fntb, Folr1, Fosl1, Foxk2, Foxo1,
Foxq1, Foxr1, Fpgs, Frem1, Frmd4a, Frmd8, Frrs1, Fryl, Fscn1, Ftl1, Ftsj3, Fuom, Fus, Fut1, Fut7, Fuz, G6pdx, Gabbr1, Gabpa, Gabpb1, Gabrr1, Gak, Gal3st1, Galnt12, Galt,
Gan, Ganc, Gapvd1, Garem2, Garin5a, Gars1, Gas2, Gas2l1, Gas7, Gask1b, Gata2, Gata3un, Gatad2a, Gatad2b, Gatb, Gatd1, Gatd3a, Gba1, Gbf1, Gbp5, Gcc2, Gcdh, Gchfr, Gcnt2, Gdap2,
Gdf1, Gdpgp1, Gemin7, Gfap, Gfod2, Gfra4, Gfy, Gga1, Gga3, Ggnbp1, Ggps1, Ggt1, Ghitm, Gid8, Gigyf1, Gimap6, Gimap9, Gins1, Gins2, Gins3, Gipc2, Git2, Gja1, Gjc2, Gk,
Glb1l, Gldc, Glg1, Glipr2, Glis2, Glmp, Glp1r, Gls2, Gltp, Glud1, Gm10190, Gm10217, Gm10271, Gm10715, Gm10717, Gm10719, Gm10720, Gm10722, Gm10801, Gm11034, Gm11168, Gm11541, Gm12258, Gm13030, Gm14401,
Gm14496, Gm15446, Gm16253, Gm19426, Gm20431, Gm20458, Gm20695, Gm20708, Gm21411, Gm21738, Gm21985, Gm2381, Gm26566, Gm28036, Gm28041, Gm28044, Gm28051, Gm28374, Gm28539, Gm29427, Gm3625, Gm42688, Gm43517, Gm44503, Gm4861,
Gm49486, Gm5113, Gm5148, Gm9918, Gm9955, Gmip, Gmppa, Gmps, Gna15, Gnai3, Gnas, Gnat1, Gnb4, Gng3, Gnl1, Gnl2, Gnpat, Gnpnat1, Golga7, Gon4l, Gon7, Gosr1, Got1, Gpaa1, Gpatch2l,
Gpatch8, Gpc1, Gpc5, Gpn2, Gpnmb, Gpr107, Gpr108, Gpr137, Gpr153, Gpr155, Gpr157, Gpr158, Gpr176, Gpr19, Gpr20, Gpr3, Gpr37, Gpr68, Gpr83, Gpr84, Gps2, Gpsm1, Gpx4, Gramd1b, Grap2,
Grb10, Grcc10, Grep1, Grid2ip, Grik4, Grin1, Grip1, Grip2, Grk6, Grm4, Grn, Grsf1, Gsg1l, Gsk3a, Gskip, Gsta4, Gstk1, Gstm2, Gstm4, Gsto2, Gstt2, Gstz1, Gtf2a1, Gtf2b, Gtf2e2,
Gtf2h1, Gtf2h2, Gtf2h5, Gtf2i, Gtf2ird2, Gtf3c1, Gtf3c5, Gtf3c6, Gtpbp3, Gtpbp4, Gtpbp6, Gtpbp8, Gulp1, Gusb, Gys1, H1f2, H2-M11, H2-Q7, H2ac11, H2ac13, H2ac22, H2ac23, H2ac4, H2ac6, H2ac7,
H2ac8, H2bc4, H2bc7, H3c1, H3c2, H4c1, H60b, Hacd2, Hace1, Hap1, Harbi1, Haus2, Haus3, Haus5, Haus8, Hbq1a, Hbs1l, Hcfc1, Hdac1, Hdac4, Hdac5, Hdac7, Hdlbp, Heatr3, Heatr6,
Hebp2, Hectd3, Hectd4, Heg1, Helb, Helz, Helz2, Hemk1, Hemk2, Henmt1, Herpud1, Hes1, Hes2, Hes6, Hes7, Hexim2, Heyl, Hgfac, Hhex, Hibch, Higd1a, Hikeshi, Hip1, Hist1h2ap, Hk3,
Hlx, Hmcn2, Hmgb1, Hmgcr, Hnf1b, Hnrnpa1, Hnrnpm, Hnrnpr, Hnrnpu, Hnrnpul1, Hnrnpul2, Hoatz, Hook1, Hormad2, Hoxa1, Hoxa11, Hoxa6, Hoxa7, Hoxc6, Hp1bp3, Hps1, Hps5, Hr, Hras, Hrk,
Hs2st1, Hsd17b4, Hsp90b1, Hspa14, Hspa1b, Hspa8, Hspb7, Hspbp1, Htr2b, Htr6, Htra2, Htra3, Htra4, Hvcn1, Hyal2, Hyal3, Hyi, Hykk, Hyou1, Iars1, Ibtk, Icam4, Icam5, Icmt, Icosl,
Idi1, Ifit2, Ifitm6, Ifnl2, Ifrd2, Ift122, Ift140, Ift172, Ift22, Ift38, Ift46, Ift56, Ift70b, Ift74, Igdcc3, Igdcc4, Igfbp3, Igflr1, Igfn1, Ighmbp2, Ighv1-69, Ighv5-9, Iglon5, Igsf10, Igsf23,
Igsf8, Ihh, Ikbke, Ikbkg, Il12a, Il16, Il4i1, Il9r, Ilk, Ilkap, Ilrun, Immt, Imp3, Imp4, Incenp, Ing1, Ing3, Ing4, Inhca, Ino80, Ino80c, Ino80d, Inpp1, Inpp5a, Inpp5b,
Inpp5d, Inpp5j, Inpp5k, Insig2, Ints1, Ints14, Ints3, Ints4, Ints5, Intu, Ip6k1, Ipo4, Ippk, Iqank1, Iqcc, Iqce, Iqcg, Irag1, Irak1, Irf1, Irf4, Irf5, Irf6, Irf9, Irgq,
Irx1, Iscu, Islr2, Itfg1, Itfg2, Itga2, Itga3, Itga6, Itga7, Itga9, Itgal, Itpa, Itpk1, Itpka, Itpr2, Itpripl1, Itsn2, Ivd, Iws1, Izumo1, Izumo4, Jade1, Jagn1, Jak3, Josd2,
Jph3, Jph4, Jup, Kank2, Kansl1, Kat14, Kat5, Kat6b, Kat7, Katnb1, Katnip, Kbtbd2, Kbtbd4, Kcnab2, Kcnc4, Kcnd3, Kcne3, Kcng1, Kcnh2, Kcnh6, Kcnip2, Kcnip3, Kcnk18, Kcnq2, Kcnq3,
Kctd1, Kctd10, Kctd17, Kctd18, Kctd19, Kdm1a, Kdm2b, Kdm3a, Kdm4a, Khdc4, Khk, Khnyn, Kiaa0100, Kidins220, Kif14, Kif20b, Kif2c, Kif4, Kif5b, Kif9, Kifbp, Kin, Klc2, Klhdc1, Klhdc10,
Klhdc3, Klhdc4, Klhdc8b, Klhl18, Klhl22, Klhl23, Klhl29, Klhl35, Kmt2b, Kmt2e, Kmt5a, Kntc1, Kpnb1, Kptn, Krabd3, Kri1, Krt14, Krt16, Krt222, Krt83, Krt86, Krt87, Krtap3-2, Ksr2, Kxd1,
L3hypdh, L3mbtl2, Lad1, Lama3, Lama5, Lamb2, Lamc3, Lamtor2, Lamtor3, Lancl2, Laptm5, Large2, Layn, Lbx2, Lca5l, Lce6a, Lcn3, Lcp1, Ldaf1, Ldha, Ldhc, Ldhd, Letm1, Lgals4, Lgals7,
Lgalsl, Lgi4, Lgr5, Lhx1, Lhx3, Lif, Lig4, Lilrb4a, Limch1, Lime1, Limk1, Lin28b, Lin7b, Lipt1, Lman2l, Lmf1, Lmf2, Lmo7, Lmtk3, Lnpep, Lnx2, Lonp2, Lpcat3, Lpin3, Lpl,
Lrig1, Lrp2bp, Lrp5, Lrpprc, Lrrc23, Lrrc34, Lrrc38, Lrrc39, Lrrc4, Lrrc40, Lrrc41, Lrrc46, Lrrc49, Lrrc4c, Lrrc56, Lrrc57, Lrrc58, Lrrc59, Lrrc63, Lrrc71, Lrrc75a, Lrrc8a, Lrrc8c, Lrrfip1, Lrriq4,
Lrsam1, Lrwd1, Lsg1, Lsm10, Lsm2, Lsm5, Lsm7, Lsp1, Lsr, Lss, Ltbp1, LTO1, Luc7l, Luc7l3, Lurap1l, Ly6e, Ly6g6c, Ly6m, Ly75, Lynx1, Lypd1, Lypla2, Lyrm1, Lyrm7, Lysmd4,
Lzic, Lztr1, Lzts1, Lzts2, Lzts3, M6pr, Mab21l3, Macf1, Macir, Maco1, Macrod1, Macrod2, Mad2l1, Madd, Maea, Maff, Mageb3, Magoh, Magohb, Mal2, Malsu1, Mamdc4, Mamstr, Man1b1, Man2c1,
Manba, Manf, Map1lc3a, Map1lc3b, Map1s, Map2k1, Map2k3, Map2k5, Map3k1, Map3k14, Map3k21, Map4, Map4k2, Map4k5, Mapk1, Mapk11, Mapk14, Mapk15, Mapk6, Mapk8ip1, Mapk8ip3, Mapkapk2, Mapt, Marchf3, Marchf7,
Mark2, Mars1, Maskbp3, Mast1, Mastl, Mat2a, Matn4, Mb, Mbd4, Mblac2, Mboat2, Mboat7, Mbtd1, Mcf2l, Mcm10, Mcm4, Mcm8, Mcmbp, Mcoln2, Mcph1, Mcrs1, Mdfi, Mdga1, Mdh1, Mdk,
Mdm4, Mea1, Meak7, Mecr, Med1, Med13, Med17, Med19, Med22, Med24, Med25, Med28, Med30, Med4, Med6, Megf6, Megf8, Meig1, Meis2, Meis3, Men1, Mepce, Metrnl, Mettl1, Mettl13,
Mettl14, Mettl15, Mettl17, Mettl18, Mettl21a, Mettl22, Mettl25b, Mettl28, Mettl3, Mettl9, Mfap4, Mff, Mfge8, Mfhas1, Mfn1, Mfn2, Mfsd2b, Mgat2, Mgat5b, Mgme1, Mgst3, Mical2, Micos10, Mier1, Mif4gd,
Miga1, Miga2, Mindy1, Mink1, Mipol1, Mis12, Mkks, Mknk1, Mknk2, Mkrn1, Mkrn2, Mks1, Mllt10, Mlxip, Mmachc, Mmel1, Mmgt1, Mmgt2, Mmp11, Mmp14, Mmp28, Mms19, Mmut, Mnat1, Mnmip1,
Mob1a, Mob2, Mob3a, Mocos, Mon1a, Mon1b, Morf4l1, Morn1, Morn3, Morn4, Morn5, Mosmo, Mospd3, Mov10, Mpc1, Mpc2, Mpdu1, Mphosph6, Mphosph9, Mpi, Mplkip, Mpnd, Mpo, Mpp3, Mpst,
Mrap, Mrgbp, Mroh5, Mroh8, Mrpl1, Mrpl10, Mrpl15, Mrpl18, Mrpl19, Mrpl20, Mrpl21, Mrpl24, Mrpl3, Mrpl32, Mrpl33, Mrpl36, Mrpl4, Mrpl40, Mrpl42, Mrpl44, Mrpl48, Mrpl55, Mrpl57, Mrps10, Mrps12
